microRNA set: Intestine Small
Species: Homo sapiens
Database: miEAA, miRWalk Organs mature

microRNAs (2):
hsa-miR-92b-3p, hsa-miR-34a-5p
